Set: PMC5642107-NIHMS907763-supplement-7.xlsx-Sheet1-Genes Up-Regulated In Cluster 3
Species: Homo sapiens
Database: Enrichr library Rummagene signatures
Study: PMC5642107
Set type: gene sets mined from supplementary tables of open-access papers
Resource: https://rummagene.com/

Labelled up (542):
SHCBP1, UBE2D3, TK1, GNAS, ETF1, SLC38A10, TEDC1, SUMO2, MCM4, IRF7, CCNA2, PDLIM7, CAPRIN1, NEIL3, IMMT, DSCC1, TIPIN, TXNRD1, GINS2, WDHD1, DCK, PSAT1, TNF, ELOVL5, CD72,
CCL3L3, RPS6, GUSB, CCT3, AURKA, PLD3, KIF4A, VARS1, TMED9, CD83, UNG, NCAPG2, DDX39A, CRELD2, HSP90AB3P, CDCA2, RBM3, PSMC3IP, CLEC7A, RPL13, FLNA, LPL, EIF2S3, PEBP1, BUB1,
HSD17B12, FEN1, RBBP7, EZH2, BHLHE40, SMC4, G3BP1, SLC2A6, NCLN, DUT, CDT1, BRCA1, CCT8, CCNE1, ELOVL1, EEF2, GPR84, CENPS, TOP2A, TUBA1C, STIP1, RPS26, TUBB6, RPLP0, ANAPC11,
MTCH2, CDCA7L, PSMD2, CISD2, CH25H, CENPE, GINS1, TMED3, RPL12, RPS18, CCL4, RPLP0P6, IL2RG, TPT1P8, RACK1, RPSA2, POLD1, TAP1, RPS16, SNRPB, CDC7, ZWILCH, PSMA6, NOP58, KIF11,
ARHGDIA, CMPK1, SPCS3, RPL8, RFC4, CENPN, ANXA2, CPD, CD68, AZIN1, PBK, EEF1A1P5, CKAP2L, SNRPD1, RPL15, EIF1AX, DHFR2, HAT1, TFDP3, CORO1C, DEK, HPF1, LIG1, HSP90B2P, SUPT16H,
ZBP1, EXO1, LCP1, HSP90B1, EIF3L, TXN, RPL27, ATP6V1C1, HSP90AA1, FCER1G, MCM2, RPL7A, TPD52, RPS2, NUCLEOLIN, ATP6V1B2, RPL27A, GATM, SNRPA1, KNTC1, CD9, RRM2, KIF23, TCP1, EIF4E,
NONO, RUVBL2, VDAC1, PSMD12, SSRP1, GOLT1B, PAQR4, AP2M1, ATP6V1A, ZGRF1, EIF3A, RAB7B, ATP5F1C, MFSD1, SGO1, HMGN1, ERI1, NPM1, PCNA, RPL17, CDC6, EEF1B2, TOMM40, CDCA8, PABPC1,
ASF1B, TICRR, COX7A2, MCM10, TKT, PPIB, QPCT, RPS8, DNAJC9, PDIA3, CDK4, PSMB6, TSPO, MORF4L2, SERP1, RRM1, RPL39, IFRD1, USP14, EIF5AL1, NME1-NME2, CALU, SLC43A3, C3AR1, CIP2A,
HSPA8, RPS20, PKMYT1, PRIM1, CDCA7, ANLN, PA2G4, BUB1B, HSP90AB1, EIF5A, CDCA5, PKM, RPL5, MANF, COX7B, NOP56, PPIA, UHRF1, RPS24, PSMA1, CDCA3, RPL3, RAD51, C1QBP, SRM,
PDIA4, KNSTRN, SCPEP1, RPL37AP8, NEK2, ESCO2, CCL3L1, MFSD12, SLAMF9, PHGDH, SLC25A25, CIT, CAPG, FASN, CBX5, POLA1, BANF1, CENPI, EIF2S1, ARPC2, TMEM132A, PLK3, GPS1, CCT5, EEF1A1,
FGR, SLC25A4, PAICS, ASS1, GMNN, EPRS1, BRCA2, PSMB1, NPC2, CCNB2, CDC45, CD63, GRN, MXD3, TACC3, CLN5, CCL3, DTL, NAP1L1, EIF4A1, ATP5MJ, APOE, GNG5B, MCM6, CHAF1B,
RPS5, ACTG1, PMF1-BGLAP, HSPA9, CDKN1A, ERCC6L, LDHA, TAGLN2, FOXM1, PGAM1, RPS13, CLPTM1, RPS26P11, SLC16A3, TPT1, CDK1, RPL37A, LMNB1, LAT2, HSP90AA4P, CD244, CCDC38, PMF1, FTL, CALR,
PYHIN1, RPS12, PSMB8, KIF4B, IFITM2, GADD45B, COX4I1, IFI30, PDIA6, CTSZ, PIMREG, ACTR3, RPS11, CFL1, NUSAP1, RAD51AP1, CHAF1A, SLC29A1, TPI1, CHTF18, RPN2, SPP1, NCAPD2, HIF1A, RPS15A,
ATP1A1, COX7A2P2, HNRNPF, TUBB, PHB2, RPS7, DLGAP5, SDC3, APBB2, ATP1B3, NCAPH2, RPL28, CCT6A, CRTAP, MIF, SDF2L1, OSER1, GAPDH, RAN, DHFR, CANX, LGALS3BP, CDC20, NME2, EIF3H,
CTSB, ATAD2, CCT7, CCL18, BTF3, HSPD1, TIMELESS, AURKB, RPS27L, IFITM3, LIPA, ALDOA, MRPL12, IL1A, RPS27A, RPS15, POLE, RPL36AL, CCNE2, KIF22, RPS19, SAE1, KIF18B, SKP2, CDC37,
E2F8, RPL9, CS, RPS3, MYO1E, SMC1A, CDK6, ATP5F1B, STIL, EIF2S3B, SLBP, PLAUR, FAM111A, C5AR1, FTH1, LYZ, TUBE1, RPL36A, ATP5PF, NASP, NDC80, PLEK, PSMC5, P4HB, FXYD5,
KIF18A, BAZ1B, IMPDH2, VMP1, PSMA4, CCL4L1, NME1, CENPM, RPL19, PPM1G, UBE2T, AHCY, CSTB, SMC2, RANBP1, ADAMTS1, POLE2, RPL21, IFI44, CKS1B, IER3, ATXN10, LY86, XPO1, SNX3,
OAS1, MCM5, RPL4, CCL4L2, CADM1, AKR1A1, TTK, ZMYND15, PRDX1, GNG5, HINT1, CSRP1, CENPS-CORT, TFDP1, RAD54B, FUCA2, SNRPF, HSPA4, ARPC1B, RAD18, SSR4, MCM3, HNRNPAB, FAM20C, RAI14,
SLC15A3, CLSPN, GPI, CXCL10, NUDC, MTHFD2, SWI5, IPO5, SLC7A1, RPL10A, H2AZ1, HNRNPDL, DNA2, RPL23, MAT2A, PTGES3, GAA, ID2, NME2P1, PGK1, SLC25A5, TIMM50, AXL, TOPBP1, SETSIP,
PRELID1, PTBP1, CAD, EEF1G, NACA, GPAA1, MKI67, PGAM4, CD74, HELLS, MDH2, DNMT1, STMN1, OXCT1, PABPC3, ANKH, EIF1AY, B2M, HSPE1, CYBB, TRA2B, SERBP1, SERPINE2, CCT4, RPL13A,
NCAPG, REXO2, MELK, LRPAP1, TCF19, RPL14, DDOST, TLR2, MCM7, CD44, PEA15, ATP5MC1, RPN1, CSF1, TUBA1B, NSD2, SPC25, CCNB1, CXCL16, UAP1L1, LGALS3, HMGB2, RPL6, CST7, RTCB,
ATAD5, CIAO2A, TOMM20, CCNF, PRDX4, MNDA, BCL2L1, CTSC, CCL2, CCT2, RPSA, HPRT1, SET, NAGLU, HSPA5, IDH3A, ANXA2P2
